Organism: Homo sapiens
Source: Alliance of Genome Resources disease annotations
Evidence codes: IEA electronic annotation

Associated genes (2):
- CHST6 (carbohydrate sulfotransferase 6): implicated via orthology, IEA based on Chst5 (Mmu)
- CHST5 (carbohydrate sulfotransferase 5): implicated via orthology, IEA based on Chst5 (Mmu)

Further genes annotated to more specific terms (3):
- PRDM13 (PR/SET domain 13)
- CLEC3B (C-type lectin domain family 3 member B)
- PROM1 (prominin 1)

Disease: retinal macular dystrophy
A macular degeneration characterized by non-progression or slow progression and drusen-like deposits in varying degrees.
Identifier: DOID:0070438
Synonyms: MCDR
Parent terms: is a autosomal dominant disease; is a macular degeneration
Child terms with annotated genes: North Carolina macular dystrophy (1); retinal macular dystrophy 4 (1); retinal macular dystrophy 2 (1)
